Organism: Homo sapiens
Source: miEAA, miRPathDB GO Cellular component mature

microRNAs (21):
- hsa-miR-4697-3p
- hsa-miR-1296-5p
- hsa-miR-205-5p
- hsa-miR-615-3p
- hsa-miR-124-3p
- hsa-miR-15b-5p
- hsa-miR-16-5p
- hsa-miR-30a-5p
- hsa-miR-126-3p
- hsa-miR-34a-5p
- hsa-miR-451a
- hsa-miR-148a-3p
- hsa-miR-331-3p
- hsa-miR-195-5p
- hsa-miR-1537-3p
- hsa-miR-7110-3p
- hsa-miR-1-3p
- hsa-miR-324-3p
- hsa-miR-3140-5p
- hsa-miR-155-5p
- hsa-miR-744-5p

microRNA set: membrane
